GOBP_POSITIVE_REGULATION_OF_NEUTROPHIL_MIGRATION
Homo sapiens, MSigDB 2026.2.Hs, GO biological process

positive regulation of neutrophil migration

Exact source: GO:1902624

Members (32):
ADAM8, C1QBP, C3AR1, C5AR1, CAMK1D, CCL19, CCL21, CCR7, CD74, CD99, CXCL8, DAPK2, DNM1L, EDN1, FUT4, FUT7, IL23A, MCU, MDK, MOSPD2, MRGPRX2, MYO1F, NCKAP1L, PERP, RAC1,
RAC2, RIPOR2, RTN4, THBS4, TIRAP, XCL1, XG
